Organism: Xenopus tropicalis
Source: Gene Ontology annotations
Aspect: molecular function
Evidence codes: IBA biological aspect of ancestor; IEA electronic annotation

Genes annotated directly (1):
- scaf1 (SR-related CTD-associated factor 1): enables, IBA

Genes annotated directly: enables, IEA (4):
pcif1, rprd1a, rprd1b, rprd2

Further genes annotated to more specific terms (3):
leo1, rtf1, scaf4

GO term: RNA polymerase II C-terminal domain binding
Binding to the C-terminal domain (CTD) of the largest subunit of RNA polymerase II. The CTD is comprised of repeats of a heptapeptide with the consensus sequence YSPTSPS. The number of repeats varies with the species and a minimum number of repeats is required for RNAP II function.
Identifier: GO:0099122
Synonyms: RNAP II C-terminal binding
Parent terms: is a RNA polymerase II complex binding
Child terms with annotated genes: RNA polymerase II C-terminal domain phosphoserine binding (3)
